Gene list: Idiopathic Crescentic Glomerulonephritis
Species: Homo sapiens
Database: Harmonizome dataset DisGeNET Gene-Disease Associations
Link: https://www.disgenet.org/browser/0/1/0/C0403416
Set type: disease
Association: gene-disease associations curated from genetic association studies
Measurement: genetic association by data aggregation from genome-wide association and other genetic association studies

Genes (78):
ACE, AHSA1, AIMP2, ARHGEF5, BCAM, BGN, CABIN1, CCL2, CCL22, CCL3, CCN2, CCR2, CCR5, CCR6, CD163, CD274, CD28, CD44, CD68, CD9, COL4A3, COPA, CRK, DCN, DDR1,
EGFR, F2R, F3, FCGR2A, FCGR3A, FCGR3B, FN1, FOS, FOSB, FOXP3, GRAP2, HAVCR1, HAVCR2, IFNG, IL17A, IL17C, IL17RE, IL1A, IL1B, IL22, JAK3, JUN, JUNB, JUND, KRT20,
MAP3K5, MAPK1, MAPK14, MDM2, MMP12, MMP2, MMP3, MMP9, MPO, MRC1, MS4A1, MTOR, PDGFD, POLDIP2, PRTN3, RNF19A, RPS19, S100A4, SERPINE1, SPP1, SYK, TAGLN, TGFB1, TIMELESS, TNF,
TNFSF4, VEGFA, XCL1
